# long-chain fatty acid import into cell

Organism: Rattus norvegicus
Source: Gene Ontology annotations
Aspect: biological process
Evidence codes: IBA biological aspect of ancestor; IEA electronic annotation; IMP mutant phenotype; ISO sequence orthology; ISS sequence or structural similarity

The directed movement of a long-chain fatty acid from outside of a cell into a cell. This may occur via transport across the plasma membrane or via endocytosis. A long-chain fatty acid has an aliphatic tail containing 13 to 22 carbons.

Genes annotated directly (8):
- Acsl1 (acyl-CoA synthetase long-chain family member 1): involved in, IMP (part of adipocyte; has input oleate) PMID:23024797; IEA; ISO
- Acsl3 (acyl-CoA synthetase long-chain family member 3): acts upstream of, ISO
- Fabp1 (fatty acid binding protein 1): acts upstream of or within, ISO
- Rps6kb1 (ribosomal protein S6 kinase B1): involved in, ISS; ISO
- Slc27a2 (solute carrier family 27 member 2): acts upstream of, ISO | involved in, IBA
- Slc27a4 (solute carrier family 27 member 4): involved in, IBA; IEA; ISO
- Slc27a5 (solute carrier family 27 member 5): involved in, IBA
- Slc27a6 (solute carrier family 27 member 6): involved in, IBA

Genes annotated directly: involved in, ISS; IBA; ISO (4):
Cd36l1, Slc27a1, LOC134486712, Cd36

Further genes annotated to more specific terms (2):
Abcc1, Slc2a1

Identifier: GO:0044539
Synonyms: long-chain fatty acid uptake
Parent terms: is a long-chain fatty acid transport; is a import into cell; is a lipid import into cell
Child terms with annotated genes: long-chain fatty acid import across plasma membrane (7)
